abnormal male preputial gland morphology
Mus musculus (genes given as human orthologs), Harmonizome dataset MPO Gene-Phenotype Associations

any structural anomaly of the paired, lobulated, modified sebaceous glands of the corona, the neck of the glans penis, and the inner surface of the prepuce with pheromonal functions in male rodents; male preputial secretions strongly attract females, may accelerate estrus, and have been implicated in intermale aggression; homologous to the clitoral glands (aka female preputial glands) in female rodents; there is no true anatomical equivalent in humans (Mammalian Phenotype Ontology, MP_0002717)

Link: http://www.informatics.jax.org/searches/Phat.cgi?id=MP:0002717
Set type: phenotype
Association: gene-phenotype associations from phenotyping studies of knockout mice
Measurement: association by various assays depending on phenotype

Genes (13):
APC, EDA, GNRHR, HOXD13, KISS1, KISS1R, LEPR, MAB21L1, NHLH2, PER2, PTCH1, TRAF6, UACA
